Set: Leukemia T-cell chronic
Species: Homo sapiens
Database: Enrichr library Rare Diseases AutoRIF ARCHS4 Predictions
Set type: genes associated with a disease
Resource: https://amp.pharm.mssm.edu/geneshot/

Genes (200):
RPS6KA1, HLA-B, EML3, CTSS, PARVG, PARP12, DEF6, TNFRSF14, FMNL1, TRAF1, BCL3, IL16, PIK3AP1, ARHGAP45, ZC3H12A, ADAM8, ISG20, CYTH1, CD4, MOB3A, UBA7, LIMD2, NCF1C, PILRA, ARPC1B,
SIPA1, PLEKHO2, GNAI2, HLA-E, MYO1F, ARHGAP4, MYO1G, IRF9, CD37, RAPGEF1, PTPRC, TMC6, PIK3R5, GPR132, PTK2B, SASH3, WAS, LRCH4, NCF2, AP5B1, MAN2B1, IRF5, CORO7, ADORA2A, TAGAP,
ARID5A, GMIP, LYN, RFTN1, CDC42SE1, AOAH, PSD4, SBNO2, PSTPIP1, EHD1, IL10RA, VSIR, VASP, STX11, NRROS, WIPF1, ARRB2, NCKAP1L, SHKBP1, RUNX3, CORO1A, TRIM25, FERMT3, RASAL3, TCIRG1,
HCK, TFEB, HCLS1, MGAT1, NINJ1, GRK6, RELB, APBB1IP, UNC93B1, CYBA, IKZF1, LCP1, CYTH4, CD48, KLF13, PPM1M, ITGAX, TAP1, PARP10, ADCY7, NCF1B, CARD11, RIN3, PIK3CD, RAC2,
MX2, OAS2, LCP2, GBP2, TNFAIP8, PPP1R18, TBC1D10C, LILRB1, RASSF5, ALOX5, MYO9B, SPI1, RHOG, STAT6, TNIP1, NCF4, CD53, PLCB2, JAK3, NFKB2, IRF7, CCDC88B, IL4R, GPSM3, ACAP1,
VAV1, STAT5A, NFKB1, NLRC5, THEMIS2, SQOR, RNF19B, EHBP1L1, LILRB2, CD40, NBEAL2, DOK3, DOCK8, ELL, SMAP2, CSK, ARHGEF1, NFKBIE, TYMP, DHX58, LILRB3, LSP1, PLEKHO1, SELPLG, ARHGAP27,
IRF1, UNC13D, AKNA, LITAF, SUN2, TNFAIP2, CRTC2, ELF4, MAP4K1, TMC8, SH3BP1, LAPTM5, LGALS9, NOD2, DOCK2, FGR, EFHD2, CCR5, CSF2RB, STXBP2, DENND1C, ARAP1, ARHGAP9, MYD88, ICAM3,
TNFRSF1B, GRK2, XXBAC-BPG246D15.9, OGFR, PRKCD, HLA-DRB1, ARHGAP25, TGFB1, TYK2, NCF1, PTPN6, ARHGAP30, SIGLEC9, APOBR, SLC15A3, HELZ2, CARMIL2, TRIM22, ATP2A3, RASGRP2, OSCAR, FNBP1, HLA-A, RELT, ADGRE5
